Gene set: Genes down regulated in all three populations
Species: Homo sapiens
Database: Enrichr library Enrichr Users Contributed Lists 2020
Set type: gene lists contributed by users
Resource: https://maayanlab.cloud/Enrichr

Genes (906):
ZNRF3, EPS8L1, FGFR3, FAM124A, SGCE, KRT7, CPA3, STEAP4, ICAM2, TAGLN, LTBP3, BTBD3, EPAS1, POLR2M, PRDM8, COL6A1, TRAF3IP2, CHST1, PAM, SERPINI1, SOX7, DUSP10, STON1, B3GALNT1, UNC5CL,
ARL4D, OSR1, CXCR5, NSG1, IER5L, ECSCR, INPP4B, SYTL2, GATA2, CP, DPT, IMPDH1, PARVA, N4BP3, PLVAP, COL6A2, KIF26A, GPM6A, APLNR, ARHGAP20, PLCG1, SLC2A14, NICN1, PRRG3, SFRP1,
GSTA1, CD79B, FBN1, EFNA1, PALMD, RANGRF, ADAMTS1, DLC1, RDH12, FCRLA, IFI27L2, IQCB1, STAT4, RBMS3, IFI27L1, CBX5, SOX11, TSHZ3, IGFBP4, GPX7, MARVELD1, GABBR1, CTSG, KANK3, NKAIN4,
TSPAN7, SLC43A3, STRBP, VCL, PLLP, LTF, GSTA5, GIMAP5, KLHL14, MCC, ZC4H2, GIMAP6, ACOT1, CYP1A1, SATB1, ITM2A, MFAP2, TJP1, GJC1, LUM, NENF, IL18R1, MSRB3, VASN, GRTP1,
WDR6, ST3GAL6, GFRA2, MYH10, LIX1L, FRAT2, DIRAS2, GNA14, BMP6, TMC4, EPHX1, GPAM, ZHX2, NR2F2, NCALD, GRAPL, NFIA, IGF1R, SOX18, NUAK1, OVGP1, NEK3, CLDN18, EGLN3, ANXA3,
CD79A, ATP1B1, NIPSNAP1, TSPAN4, BMPR2, SULT1A3, MAPK12, PRX, TMEM108, CXCR6, SERINC5, AQP1, HTRA1, LTB, ABI3BP, TTC28, AARD, MMP2, GSTM2, FBLN5, TBC1D12, THSD1, SSPN, PTGFRN, EML1,
GTF2I, MUC1, PPP3CC, MCAM, THUMPD2, IFT80, TM4SF1, SLC39A8, IRX5, MGST2, RCN1, CRIP2, PSTK, TTC3, ZEB1, GIMAP1, SLAIN1, HSPB1, DSEL, COL4A4, RAPGEF4, ICOS, SPNS2, SULT1A4, HDAC9,
RORA, EBF1, SLC14A1, COL6A3, IL1R1, CLIC3, GSTA2, IL33, WFDC2, SEMA3G, ASAP2, GSTA3, PCBP3, SLC9A9, CAV2, FSTL1, LIMCH1, PANK1, PFKM, USP46, NLRC3, COL4A1, MS4A1, PIR, FERMT2,
GDF10, FARP1, LYNX1-SLURP2, LRAT, ENTPD2, CLEC3B, KLHDC1, CARNS1, PTCH1, ADCY9, IRGQ, OTUD1, MAGEH1, LYPD2, ZBED3, GJA1, PTPRF, TMEM176A, ICA1, TMEM64, SLC34A2, FMO5, BTBD6, PECAM1, ITIH4,
ADM, FXYD3, FOXA1, TEK, MXRA7, PRSS23, AS3MT, STX1A, DAPL1, PITPNC1, ARMCX1, BANK1, CDC50B, OLFML2B, ACAP1, THRA, ADAM19, DRC12, NID1, TXNDC16, STAP2, TECPR1, MAP2K6, SLAMF1, GREM2,
FAM171A1, MYZAP, CYP2S1, SHE, MYO10, LOXL1, LCK, VLDLR, SYDE1, TCF7, USHBP1, CTDSPL, RAMP2, HOXA5, RBP4, RIPPLY3, PAFAH2, SFTPA2, MMP9, S100G, S100A9, PIK3IP1, MEIS1, CD99L2, GPM6B,
ELN, MFGE8, MMP3, IL12A, GPX3, KLHL13, CD27, FHL1, ADAM23, COL5A2, PTP4A3, TOX, UNC45B, TMEM47, TMEFF2, BEX2, SCGB1A1, CAMP, ITIH5, CD96, DPYSL3, ZBTB20, MAP4K2, BEND5, SCARA5,
LDB2, CNRIP1, ATP2A3, ANGPT1, MAOA, ARAP3, GRB10, TSPAN8, LEF1, MAL, MPO, CEP68, ID4, LYSMD2, ABCG2, BEX1, CUEDC1, BACE1, LTBP1, HMGB3, HSPA12B, TPM1, TSPAN18, CREB3L2, SLC5A12,
S1PR4, PPP1R14A, CD93, FKBP9, ITPR3, GIMAP4, SACS, CCR6, CX3CL1, KRT10, TSPAN32, CHIA, CDH11, PLCXD2, RASGRP3, NRGN, LRBA, CRIM1, ADAMTS6, ENHO, SGPP2, MTX3, HECW2, RGS18, PF4,
GPIHBP1, NOX4, TGFB1I1, IFI27, SBK1, ST8SIA6, GSTT1, LYVE1, PIK3R3, MAL2, PPBP, REG3G, DTX1, SLC16A9, FRMD6, CD6, TMEM100, FANCB, VSIG10, NKD1, MYH14, TSPYL4, SERPING1, EGFLAM, SSBP2,
VPREB3, BACH2, DCN, CC2D2A, STXBP5, EMCN, CXCL12, KDM5B, RHOJ, APBB2, TESC, NTN1, PLCB4, ETV5, ENDOU, CDH5, PTPRD, FMO2, SH2D1A, ALOX15, DCBLD1, CCDC68, NTN4, RAB30, SCGB3A1,
CYGB, CADPS2, FAM174B, LOX, ZFYVE28, TBX4, TWSG1, RYK, FNBP1L, MAMDC2, APLN, POU6F1, MEX3B, TXNIP, RPH3AL, FGFR2, ANGPTL1, STARD10, AGER, MAPT, RARRES2, BIK, COBLL1, KLK8, PTPRCAP,
ENG, PON1, WWC1, FCHSD2, SFTPA1, CD22, GPR174, LAMA4, VWF, IPO11, JUP, NIPAL2, PRKCA, MMP15, CCDC85B, ALDH1A1, CMTM8, DOCK9, ARHGEF5, SDC2, LAT, GATA6, SULT1A1, CD34, PDGFB,
S100A8, BAIAP3, ZCCHC18, CSAD, PTGIS, CHST11, POU2AF1, HYAL1, ACVRL1, TMEM204, PLOD2, TMTC1, CLEC1A, RCN3, KIT, ENPP2, JAKMIP1, ATG16L2, VPS37B, DLG3, ZBTB10, ADCY4, TMEM212, TBC1D10C, ENAH,
ESAM, PLTP, BLK, CCDC85A, RGS12, CASKIN2, UPK3B, HHIP, TGFB2, TSPAN15, IMMP2L, PRSS12, F2R, ZBTB4, SH3PXD2A, SERPINE2, AEBP1, TAL1, KRT18, SFTPB, TOX2, SH3BP5, CD3G, ITGA6, PDE5A,
CARD10, LAMB1, TMEFF1, SIDT1, SCN3B, NCKAP5, CD19, PRICKLE2, TSPAN6, MSANTD3-TMEFF1, PHLDB2, MXD4, TAF9B, SCGB3A2, GSTK1, CADM1, TSHZ1, ANKRD33B, BLNK, DOCK6, PDGFRB, TIE1, CD3D, MEOX1, GIMAP8,
ALOX12, CDKN2B, SPARCL1, ZMYND11, GKAP1, COL3A1, MBOAT2, ASPN, ZMYM1, FKTN, LIME1, ITGA1, RAPGEF5, FGF1, SEMA6D, PPM1F, HMCN1, CXXC5, EFNB1, MYO1B, SFTPD, PCDHA1, TNIK, COL4A2, CDR2,
RASL11B, PDGFD, LRRCC1, LAMA2, PCOLCE, CDC42EP1, ABLIM1, FKBP7, SFTPC, SOX17, CDKN2A, KLHL4, CSRP2, DLL1, YAP1, PLXNA2, MYLK, PIGP, GIMAP7, ITGA8, NEBL, GPRC5A, PPP1R16B, CARD6, RHBDF1,
STARD8, BICC1, SOX13, OTUD7B, ANTXR1, RABGAP1L, PLSCR4, PODXL, MCF2L, NCKAP1, BMPR1A, NEDD4, MPHOSPH9, RUFY2, SKAP1, RAB37, BMP4, RASGEF1A, CD247, PITPNM2, BCL11B, GHR, GATA3, GCOM1, NSG2,
SORBS3, COL1A2, TMCC2, NFIB, GGA2, NMB, SRPK3, SMAD6, TRIB2, KIF26B, CAV1, LIMS2, MFAP3L, CR2, CLEC14A, PRKCQ, AIRN, CDO1, ABTB1, CPM, STXBP1, EFNB2, ESM1, C1QTNF2, SCN7A,
GRB14, S100A16, MYCT1, GPSM1, CYP2E1, ARL2BP, PFN2, SOX4, CALCRL, REEP1, ACKR5, IRX3, PDE9A, RNF125, RASSF8, MFNG, SLC22A23, GAS1, DAB2IP, DNAJB4, C1S, LY6D, CLU, HOPX, ASPRV1,
ANKRD28, NCK2, ARAP2, THBD, FZD4, UNC13B, SPRY1, NIPAL3, CEP97, TCEAL1, PPM1L, TFPI, CLIC5, FLT4, KCNJ8, CASZ1, ABI2, PDE2A, PMP22, CD28, FMO1, SGIP1, GTF2IRD1, ST6GAL1, FAM162B,
GNAI1, MMRN2, THY1, GP9, EGFL6, TSC22D1, RECK, TBC1D19, HEY1, FAM120C, G0S2, EDNRB, PRKCE, CYYR1, TRIM7, MFAP5, TNXA, FNDC1, RAB34, CLDN3, MAGI3, TBX2, DDAH2, TNFRSF13C, SLC40A1,
CDKN1C, FGF13, PRG4, SHANK3, MUSTN1, AKAP12, PGM2L1, HTRA3, GNA11, MPZL1, PARD3B, PRKD2, CBX7, ZCCHC12, COL14A1, DGKA, CD5, ELP3, TSPAN9, FOXO1, PPIC, TBX3, HDAC7, SERPINF1, DBP,
TSEN15, DPEP1, SESN1, CLDN5, CRYAB, ZDHHC14, SMYD2, TOX3, SH3TC2, FAH, DNAJA4, GPX8, KDSR, YPEL2, ABHD14A, RAB23, INMT, DACH1, NLRP12, FIBIN, ACOXL, SHROOM4, ARHGAP6, EFEMP1, FGD5,
NBEA, ETS1, DYNLRB2, FAT1, DENND3, MGP, TNXB, SFT2D3, MANSC1, PTPRG, ST3GAL2, SLCO2A1, FAT4, AFF3, FKBP11, CAMK2N1, GDPD1, TSPAN2, SORBS1, TSPAN12, ARHGAP29, TUBB1, MXRA8, NPDC1, ANGPTL2,
ITK, CDYL2, ENPEP, PCOLCE2, LCN2, RAB27B, TANC1, HIP1R, HYAL2, GPC3, S1PR1, PLEKHB1, MAPK11, CYP4B1, RALGPS2, SPARC, CLSTN1, SELENBP1, PDGFRA, TMEM163, RBP1, TIMP3, NOS3, VMAC, TMEM176B,
IL18RAP, CTLA4, AKTIP, MYL9, PCDH17, IL33R, CHCHD10, TUBB2B, PHACTR2, MSRB2, PTPN14, IGFBP3, ALS2CL, OGN, ARHGEF15, ZBTB25, CLDN12, DAPK2, TMEM98, MAGED1, MFAP4, PHACTR3, PLS3, SLC2A3, TPPP,
CDR2L, NPNT, ARMCX4, AQP5, TBXA2R, PDE7A, CYTL1, KRT8, MECOM, CD200, PF4V1, NOTCH4, PARD6G, PHPT1, STMN2, SLC39A4, SNN, LYNX1, ARHGEF18, EMP2, PLAT, RASAL2, SERPINH1, AOX1, ARHGAP28,
BGN, GNG11, ROBO4, SNCA, AMOTL1, GRAP, CD55, EHD2, BBS9, SCAI, MSI2, ACTA2, PTPRB, MMRN1, ENPP5, ADAMTS2, PXDN, PTK2, PPP1R14C, ACOT2, CALD1, IGFBP7, CSGALNACT1, TRIM32, RASIP1,
PAWR, GJA4, GPRIN3, PTPRM, IL27RA, FXYD1, TMEM218, BCL7A, AFAP1L1, ARHGEF12, GAS6, DDB2, EGFL7, KLF7, WWC2, EHD3, POSTN, TNK2, PSD3, MAOB, IRS1, BEX4, CXCR2, STON1-GTF2A1L, CMA1,
HS3ST1, KANK2, SEMA3C, SULT1A2, ALDH6A1, STYK1
